Organism: Homo sapiens
Source: Gene Ontology annotations
Aspect: biological process
Evidence codes: IEA electronic annotation

Genes annotated directly (1):
- OXT (oxytocin/neurophysin I prepropeptide): involved in, IEA

GO term: positive regulation of hindgut contraction
Any process that increases the frequency, rate or extent of muscle contraction of the hindgut, the posterior part of the alimentary canal, including the rectum, and the large intestine.
Identifier: GO:0060450
Parent terms: is a regulation of hindgut contraction; is a positive regulation of smooth muscle contraction; is a positive regulation of digestive system process
Regulates: positively regulates hindgut contraction
